Gene set: Posterodorsal preoptic nucleus
Species: Mus musculus (genes given as human orthologs)
Database: Harmonizome dataset Allen Brain Atlas Adult Mouse Brain Tissue Gene Expression Profiles
Set type: tissue
Association: gene-tissue associations by differential expression of gene across tissues
Measurement: gene expression by in situ hybridization

High expression (1040):
GNPDA2, PPP1R3A, ANKRD65, ANKRD1, XRRA1, PCDH17, TEX22, CYB561A3, DICER1, ITGB3, PDS5B, EDAR, SNX4, TMEM179, SCML4, PIERCE2, GPR87, REV3L, ENO4, WT1, ATXN7L3B, NT5E, GNB3, ECEL1, ESR1,
PLA2G4F, ARVCF, BSDC1, GRIK1, AR, FTSJ3, PCDHGC4, APOA1, RHBG, PGR, NMUR2, CHD1L, FNDC9, PTBP1, ASB7, KCNK16, METTL1, ULK3, BLOC1S2, TLR1, TMEM215, P2RX1, FBXL18, TCF3, COX19,
TRAPPC14, PIK3C2G, RPL3L, SNAPC2, MAP3K11, KLHL36, NKAPD1, PRMT1, CPB2, BAG2, FAM50A, TLL2, SLC35A4, SHC2, N4BP1, TREM1, CCNJ, GEMIN5, PRPF38A, GPR22, NLRC5, LOC728392, CROCC, LRRC25, RNF186,
OIT3, CIB2, NUDT16, VCL, PLAAT1, PLEKHA3, MESD, OR1I1, SLC35E3, IGSF6, SLC25A29, PHF13, OR51A7, PNOC, RFXANK, SENP7, HSD11B1, TXNDC2, ISYNA1, USP43, SPINDOC, MXD3, STKLD1, QPCTL, CALCR,
ZFP30, BLCAP, MAP1S, GAP43, GALNS, GREB1, TDRD1, HEPACAM2, SLC5A8, RWDD2A, SCAP, TP53INP1, MARCHF7, CNPY3, DYNC2H1, IFNA4, USP29, ZBTB39, PHRF1, SDK1, RPS26, COMMD8, LMOD3, ARHGAP27, USP27X,
TTC38, SZRD1, CPSF4, XDH, DCP1B, ORMDL1, PABPC5, B3GNT1, SLC35F4, TSR2, RABIF, VPS51, KLHL21, FREY1, ZNF383, GABRG1, NGB, NASP, CENPN, EIF4E3, BMP10, CREB1, SLC35F2, CYP17A1, HYPK,
ESR2, PCDH18, NDFIP1, BCLAF1, RFC5, ZNF593, ATG16L2, IQCB1, NT5C1B, LYRM9, TRO, BTLA, AAMP, SSTR1, THAP4, RYBP, HP1BP3, SSBP1, GPR101, TEAD2, QNG1, PBX1, LAMA4, BIRC2, CAPN7,
TRA2B, SNTB2, SH3BP5L, GART, TPO, RCN1, IKZF3, DLG5, GCC1, GPC3, AASDHPPT, RSPH3, SLC8A3, SPMIP10, TP73, ERICH3, IL36A, TFDP1, AK2, C14orf180, ZBTB5, NTSR2, MEST, CPA4, ZBTB14,
CYYR1, BRF2, GDPD2, TMPRSS15, TLR8, COP1, GUCY2F, MBD5, ALDH3B1, BANK1, RFLNB, CDK2, PIWIL2, AURKAIP1, NOTCH4, HK3, DNTT, OR4K5, CASP4, C4orf36, MBD3L1, TMEM229A, SEC61A2, SLC44A2, UNC5D,
CASD1, MBOAT7, TBCK, GNAT2, TYMS, TOP1MT, MSLN, CIRBP, LGALS12, GALNT16, SETD4, TFAP2E, PPWD1, SGO2, C19orf44, PRPSAP2, PPM1M, XPO6, ARHGAP4, NPHP3, RBL1, KDM5A, STOX1, CEP68, AKAP8L,
MAGEH1, IL10RB, HOXA4, CEACAM20, RPS6KA4, FAM229B, BICC1, GAL, MS4A8, COQ8B, PARP8, RNASE13, PICK1, CAPZA3, VAMP7, ATG2B, PSME1, CRIM1, CDK5RAP3, GLG1, P2RY2, ZNF518A, TTC7A, TRHR, RRM1,
OR6K2, HMGB4, EVA1B, PDZRN4, GARNL3, LTO1, OR5A1, GALC, KPRP, CRB1, BICDL2, ERG, RAD17, RBBP6, LRRC15, MID2, DDX55, GFRA1, CSN2, BBX, CWH43, A1BG, ZMYM6, CCDC27, TNFAIP2,
LPCAT1, CYBB, ZFP92, PACC1, NEMP2, GPX1, HOXA10, GPR55, PNMA5, TRIM40, CETN2, GRID1, MYL2, CIDEA, RRP7A, YME1L1, FSTL5, ADAM30, GALR1, CD163, HORMAD1, PEX7, NPB, ARL4A, AASS,
PARM1, ZBTB34, ASIC3, ALOX15, C15orf40, UTP15, SUB1, MEMO1, ACY1, COX18, GPALPP1, CRNKL1, RPL13, MC4R, GAD2, CATSPERG, POPDC3, TGDS, CD38, GP2, NENF, EID2B, HESX1, TOMM20, ANKRD34A,
TRPM6, CBLC, ACTL7B, CDH4, TPMT, SYNJ2BP, TBX6, SPEF2, TUBGCP5, SMO, P3H3, MAD1L1, SLC6A19, PUS7, PCED1B, MYO15A, ERICH1, ALDOB, BORCS5, SLC15A4, EXOC3L2, MINAR2, TCTN2, CTH, FGF4,
NYNRIN, LRRC10, GALR2, MTNAP1, ADHFE1, ALPK3, MFSD2A, AMY2B, FOXF1, ARMC10, SLC39A11, PCDH11X, EFNA5, XIRP2, SBSN, PIK3IP1, CRELD2, CCNA2, ERP29, RAB4B, IPO9, TM4SF20, SARAF, MAGOHB, OS9,
NIPAL3, FRAT1, GANAB, ASCL1, NEO1, STARD3NL, TASOR, CPXM1, XPR1, MAGED1, KCTD20, LY9, MRM2, LECT2, KISS1R, CNN2, ZBTB21, YDJC, PNCK, TAAR5, PPRC1, REG4, GHRL, CYP21A2, CUL4A,
ZC3H14, CISH, APOL6, KIAA1328, PRELID1, HPS1, TCF21, SERGEF, CASP6, SPCS2, GC, SAMD14, BUB3, ADAM12, SART1, EEF1B2, LY6H, RPS19, ZFHX3, AHCY, ADRA2A, SEC61B, NRSN1, LOC102288414, ZFR,
SYTL4, GLOD4, HSPA13, MZF1, VPS72, ZFP57, SH3BGRL, RNASE2, ZSWIM2, CFAP276, CUTC, XPO1, RBM3, PRPF19, RBM12, C14orf39, PRSS50, SLC26A1, OSBPL1A, IBA57, SH3GL3, TRABD, PXYLP1, ADAM29, SERPINB13,
OTOR, ZFP64, MPL, RXFP3, HNF4G, TNFRSF10A, BRS3, TFR2, PROM1, MMP7, DOP1A, FAM174C, SQOR, ABCD1, POLA1, EID1, SAR1A, AGR2, DDX24, SLC13A5, FBXO10, GRTP1, IL1B, MAK, CHAF1B,
HDAC6, ANGPT1, SLC12A1, CLDN19, CTNNA3, RFTN1, CAPS2, RPS23, GUCD1, UBTD1, ADGRF1, ZNF25, SWI5, SLC13A1, ARHGEF16, FER1L5, OXT, PGPEP1L, IMPG2, PAK3, SETD5, HAP1, PAPPA, SLC27A2, TSKU,
NFRKB, PRF1, SYCE3, ODAPH, TCEA2, FAM53C, HAUS6, TMEM119, TBC1D10C, VPS4B, PYY, RTL5, SPINT2, GPX6, MTG2, DYNLRB1, CRH, PPIL1, FBXO17, NNAT, ADGRG1, PAPSS2, AKR7A2, IL18BP, CHST7,
ACMSD, USP11, TBK1, UBE2M, TMEFF2, USP22, CDK5RAP1, FKBP15, FHL1, TDRD6, MAPKAPK5, ERH, IDS, TMEM273, TNNT2, ASB15, EPM2AIP1, SEPHS2, NUP88, AGBL1, SLC30A5, COMMD4, FITM1, MTIF3, CADM1,
ZMYM5, IST1, TAF9B, GTF2H2, ZBTB33, MTRF1L, PM20D1, POLQ, AGPAT1, PRLR, MYO1A, ZCCHC12, TARBP2, GDF15, FASTKD2, CD180, ARFGEF2, RPL35, RDH12, MACO1, RDH16, FGF23, CADPS2, CNOT2, CFAP74,
PSME3, SMARCA4, SETD1A, BYSL, TMED7, HSPA1L, ZBED3, POLR3B, LOC100505767, LSAMP, ZNF655, RER1, NTS, KDELR2, RSPO1, NCOA5, CDR2L, PRKAR2A, CSPP1, LGSN, ZCCHC18, FAM20B, CDKN2C, PPP6C, RD3,
RIPK1, ETS2, PLA2G6, AVP, POLR1D, SNTG1, TRIM55, CLDN14, TACR2, OSCP1, TWF1, PASK, PEX12, HADH, FRMPD2, PGRMC1, DNAH1, MNT, GKAP1, MTTP, POMGNT2, ZNF208, ZDBF2, PRDM10, TRRAP,
PAPSS1, SLC22A17, DOCK6, TMEM183A, PPP1R14C, MRNIP, RNF183, BRD1, CUL1, PRPF6, WDR33, CHSY1, CSPG4, CEBPA, UBE2E1, SIGIRR, CEBPE, DYNC2LI1, C18ORF21, IGSF1, RPN1, MCFD2, NXF1, POU2F2, BMF,
ATOH1, CD36, ECT2, ADGRG6, FABP4, WSB1, FOXJ2, IFT27, PLCD3, PRSS37, CPLANE1, FERMT1, N4BP2, RNF25, STAG3, MKNK1, MOV10, IFIT1, CCL24, ASPM, GTPBP4, FGFRL1, KLHDC8B, CMIP, LRCH2,
PRSS41, CD300LG, RPL14, PSMD3, AIDA, PKDREJ, VSIG2, DNMT1, IFT74, DCLRE1C, HAO2, GOT1L1, MEOX2, TMPO, FSCN3, SMAD5, CTC1, SERAC1, ANKRD2, LYPLAL1, CASP3, CFAP410, TMC4, NEUROG3, CMTR1,
TMEM219, LCN2, LOC100129924, RHBDF1, TLR9, ZNF462, CAMKMT, CCL11, TBC1D14, PEG10, PKN2, PCDH8, NMU, PTPN1, PRG3, ANKRD27, ACIN1, FLJ22184, RPS12, SLC67A2, IFT43, GABRQ, GFRA3, TGFB1, RAB2A,
BSX, TMX1, ZFR2, FAM76A, DEDD, ANKRD39, IDH2, OR8I2, ABCB4, TMEM164, ATP1B4, ZBTB41, PHF6, GAS2L1, BAIAP3, CEP152, PDCD4, TXNDC5, INS, RPL23, PCYOX1, PODXL2, USH2A, IL7, CCSER1,
CD300C, MYD88, WDR6, SPMAP2L, SHE, ASB4, SLC2A8, MYCL, BARD1, SSR3, L3MBTL3, HYOU1, STK25, DDX31, NPEPPS, ARID4A, GPLD1, TTC5, PDX1, N4BP2L1, ZSCAN21, FXYD6, TMEM266, XPC, CDRT4,
SYNE2, IL36R, ZFHX4, OR5J2, DDX39A, DNAJB9, OXSR1, RAD51B, ANKRD13D, RPS27A, EHMT1, ECHDC1, ABHD8, HSD3B7, GTF2H3, HOXB13, FAM120C, ASCL2, LRRC19, CHAC1, CDC25A, ITGAM, BAG4, SLC38A10, PARD3B,
ADCY6, FLCN, ZNF512B, FAM167A, SLC30A1, CRHR2, TNFRSF8, ABCB10, MESP1, HOXB4, AQP8, ERMARD, GTF3C2, TNFRSF13C, TMEM126A, ADD1, RPF2, YLPM1, METTL9, PXK, USP30, LHX6, HDGFL3, MAN2B2, FANCL,
FSCN2, CACNA1B, LRP2BP, CCL25, PDGFRA, SPATA24, TMEM86A, SDC2, FGD6, PIK3R5, INTS14, SRPK3, BPIFB6, PFDN5, SSC5D, RAB9B, TTC27, DCT, SYT4, STARD7, NUP205, CHRNA2, PCDHGB5, PCCA, EOGT,
RAD54B, S100PBP, FAM174A, SRSF10, ATE1, TNFSF18, AGBL3, MOXD1, CIAO2A, PATE2, ISX, EFCAB6, ANAPC4, ADAM17, UBE2H, PJVK, MMRN1, ELP2, SRPX2, JADE3, ARID3B, SDC3, PDIA6, OTOF, VN1R4,
USP34, RTL3, TBX2, GPR17, KLHL10, RNPEP, TENT5A, ICA1L, C4orf33, EED, AGBL2, SLC32A1, MYG1, CHTF18, PPT1, GNL3L, DRC4, IRF8, ACRV1, SOCS3, MAGEL2, CCDC90B, CTLA4, RAB39B, SCRIB,
OPRK1, GPR50, RNF121, KRT14, AGO2, PRDM1, RPS3, HCRTR2, CCT5, KISS1, SERPINF2, HNRNPH1, TMEM150A, RPL10, GABRB1, CEP55, EBPL, UCN3, SLC40A1, NLRC4, TIMM29, GOLGA4, COMMD2, GRB10, EDC4,
SLC37A1, HJV, VIT, SNAPC4, BSCL2, TFCP2, RCCD1, SHOC1, RNASE10, SMC1B, MAP3K1, FBP2, NAA16, WWOX, VCPKMT, EYA3, POLD1, MTMR6, SURF4, ALDH1A3, DPYS, NLGN2, CASR, RPS15, CFAP77,
SEC61G, DLL1, APOBEC4, NRP1, POLR2K, FANCD2OS, COLEC11, UMPS, TCEANC2, TRPV2, DOCK10, FAM110C, RPS27L, NOS3, GSTZ1, DBR1, MIS12, CIB4, PSMG1, SNX33, ZSCAN20, PLPP7, CPA5, MRPL1, CD99L2,
TMEM240, TYR, GOLM2, PTPRG, POLR2C, CLK1, GPR179, PARD6B, RSPO3, OPRM1, DMBT1, MORC3, ZNF280D, ARHGAP6, LMAN1L, CNTNAP2, IFI44L, ZNF43, NOP58, FMNL3, HNRNPDL, GEM, HBP1, PABPN1, CCNB3,
CMAS, TAC3, TBPL2, TRMT2A, PLA2G3, GPC1, CDH2, DZIP3, RCE1, DBX2, NCAPG2, RTL6, FAM185A, DMAC2L, IRS2

Low expression (557):
PHLDA2, NAALADL2, MORN5, HAUS3, FBLN5, TRAPPC6A, NOTUM, ATP8B1, KIAA0825, PCDHB16, NOTCH2, ABCD2, HEMK1, ZKSCAN3, ABHD6, KAZALD1, S100A9, MKNK2, ACTC1, ADAD1, AMZ1, NFIC, LGI4, LRRC34, RNF182,
SORT1, MBD1, ZNF317, PTGIS, HOXD12, B3GALT4, SCFD1, SIAH2, C11orf52, FAAP24, PRSS22, PHF21A, SHPK, ZNF358, PEAR1, TDRD9, ZBTB35, LAMC2, CDON, VTI1A, EML4, ARHGEF28, IL2RA, DUOX1, DBP,
ENO1, IDI1, TAF2, ARHGEF2, MTX1, SSTR3, NUFIP2, PARP10, ERF, TFDP2, SLC4A1, AGTPBP1, C1QTNF5, HSD17B14, KIF13B, ACTL6A, RGS14, NAIF1, CD2, GPR150, NFIB, SYAP1, MCM9, SYVN1, CLDN22,
CCNG2, SVIL, EIF2AK3, EYA1, PDIA5, PYCR1, SLC34A3, TMPRSS5, TMEM184C, CROT, MRPL18, DCLK1, ANG, STK39, H2BC7, GATA6, DEXI, ABHD16B, KDM7A, WWP1, SCNN1B, TUBB1, CLPB, CHRNA5, LRRC57,
TCN2, HAPLN2, LOC390937, SULT2B1, SLC37A4, PRKAG1, NFKBIB, RP1, TNFRSF25, C8orf58, RASEF, IQUB, SLC36A3, YPEL4, FHIP1A, SAMM50, WLS, KRT73, SECISBP2, SLC16A1, GNB5, MYBPHL, ASB12, RARA, UTP14A,
MTCH2, CKB, ENDOV, WDR44, C9orf43, KCNU1, UBQLN3, COQ8A, DSN1, TUBD1, CELA2A, NEUROD1, TMEM87A, GALNT9, FBXO43, SUN2, NR4A1, SRGAP2, MAN2A1, DPH1, PLA2G2D, FBXO24, TGFBRAP1, CDH26, EHMT2,
HS6ST1, ZNF174, LIPK, INSR, TIRAP, PRKCZ, MIEN1, TWIST1, PAIP1, GAL3ST4, CLEC4F, TMEM81, ABCA5, APOBEC2, ZNF8, CYFIP2, HOXC5, FAM78A, PKD2, C1R, LIG4, AIRE, PIN1, RBM46, KLHL42,
CDK14, PPP3CC, PLPP6, OARD1, ADCY1, GFOD1, CISD3, NCF1, LGALS3, IL5RA, BAP1, OCSTAMP, AGAP3, GPSM3, GFRA4, KLHL31, CEP43, LATS1, HOXC13, LYSMD2, TTC23L, DDX20, KLF6, SLC12A8, TSEN54,
OR51T1, BLZF1, ZNF706, C1orf159, AGFG1, TTC21A, C8A, SIAH3, NTNG2, ME3, EXOC2, PPP1R14B, PTCD3, LATS2, IL12B, MLXIP, S100A14, ACTA1, YTHDF1, TMEM14C, TGIF2, DESI2, PRCP, RGS6, RAB11A,
PCLAF, LRRK1, ATP23, ZRANB3, NLN, TRADD, HEPH, RAB3IP, MRRF, BMAL1, HYLS1, SERPIND1, SNF8, TNMD, TRAF2, UEVLD, IFT20, EFCAB14, ANTXR2, PAX5, DNAH14, GPR152, PODN, PTH, CNTF,
SLURP1, NETO2, RABEP2, OR4D6, STRIP2, CHCT1, GPCPD1, UBE2G1, PGBD5, ZAR1, UBE2F, IRF9, PTN, ZNF672, TCF23, SCX, POP5, SCUBE1, SLC4A5, ZNF780B, IKZF5, SMPDL3B, RSPO4, RASSF6, ZNF282,
MIX23, LDLRAP1, FBXL15, EDARADD, FUT2, RTF2, CRISP1, NDUFS4, TSC22D4, BNC2, KRT25, PLEK2, UPP1, SOCS4, KMT5A, ARC, CLGN, FNTB, ZNF526, TFIP11, RSRC1, CEP85, PADI1, GPAT2, EIF1AY,
SEC23A, SCMH1, H2AJ, RDM1, NUP155, ZNF326, SLC30A3, SPATA4, TSFM, KLHL18, UBASH3A, ANKRD46, GPBAR1, F5, CTHRC1, ARHGAP15, PAX9, PKLR, CSTA, NUP54, B4GALNT3, VWDE, TRMT2B, PDGFA, ZBTB18,
CCSER2, POLR1B, CGAS, GINS3, TIGD5, BRSK2, LRRTM3, ZNF180, PCDHA2, MCU, UGP2, CTNND1, KLHL27, GADD45A, SPA17, DTNBP1, NLRP10, RHOF, DMGDH, PFKFB2, STARD10, NRCAM, STARD5, CCDC93, FJX1,
E2F4, SUN1, MCM5, B3GALNT2, CNDP2, OR13J1, SLC20A1, KCNJ3, KCNN4, SNX12, GML, F13B, THAP12, RMND5A, SLC22A25, UNC50, CIPC, KIF20A, CLDN18, FAM131B, FBXW5, MDK, GUCA1B, POPDC1, MREG,
ARHGAP9, COPS9, REPS2, SCN11A, ACTG2, DRC9, UMODL1, NKAP, CCDC174, LOC100652824, RAB39A, SLAIN1, MTUS1, PLEKHO1, C11orf87, TEX26, APLNR, SYDE1, PRSS38, PYGO2, PRKCB, EPPK1, AGTR1, CSRP3, TSNAXIP1,
DDX51, ZNHIT1, CAPN1, CDK11A, CLIC3, NOL10, CPD, DDX46, SLC25A37, ARSA, TIMM8A, GTPBP1, MON1A, CCNI, KCNMA1, CD164L2, OTC, COX17, LALBA, LSMEM1, GPN2, MTMR2, FBXW8, NAPSA, PHPT1,
BOP1, RBBP4, STK38L, ZIC2, KCNJ11, RPL27, LARP6, POLA2, GPR84, CDCP2, SSU72, MOSPD1, SLCO4A1, POP1, MRPL55, JUND, C1orf216, PRXL2C, SLC24A2, RNF126, C3, PCDHGA7, CALU, HSPBAP1, ACBD6,
WDR89, OLFM1, TCAIM, GRAP, GULP1, RRP36, KCTD15, FBXO40, CLN8, NDUFB3, SAPCD2, MARCHF5, OVOS2P, MLXIPL, IL11RA, TRAF1, SMAD6, PPARG, ABCA6, DUSP5, DHPS, INTS6L, ARL8B, ZBTB42, OTOP2,
STAT5A, TGFBR2, NAA20, SEPTIN5, ACVR1, CYSLTR1, GHITM, FRAT2, DBNDD2, SLC37A2, OXNAD1, EVC2, LRRC14B, ADRA1D, RPGRIP1, SLC3A2, CYP4F12, INSYN1, HES6, TMEM230, GORAB, KLHDC7A, TRAK1, CKM, PRDX4,
PABPC4L, PRR29, GYPC, PCDHGA6, SLC35G1, FOXP3, FAM163A, TRNP1, NUMB, PCDHGB1, INPP1, SCEL, ZC4H2, ARAP3, TNKS2, ASAP1, MANBA, PPP1R9B, SDCBP2, NOX1, P3H2, TNFSF12, SLC10A3, HPD, CYREN,
FBXO48, SLC25A53, CDC42BPB, THG1L, CCDC33, GPR4, ARHGAP44, SOAT1, KRT39, PCYOX1L, RNF4, MRPL54, UBA3, CDV3, NEFL, RPA3, EDF1, SLC4A10, BICD2, RWDD1, CBLN3, ARL6IP6, TTC9, COL20A1, HMGCL,
SRSF9, ASPG, UGT2A3, ANKRD33, STAP2, SLC25A5, NCAPD3
